Disease: Regional enteritis
Species: Homo sapiens
Database: DisGeNET, all sources
UMLS: C0678202
Class: Disease or Syndrome

Score 0.3 or more (44):
NOD2 CRP DNMT3A FN1 FPR2 FUT2 HLA-DRB1 IFNG IGF1 IL2RA IL6 IL10 IL12B LEP SMAD3 MST1 MTHFR NCF4 PPARA PPARG PTPN2 CCL2 SLC11A1 TCF7 TLR4
TNF TYK2 VTN PHOX2B ADIPOQ NR1H4 TLR9 ATG16L1 BACH2 ERAP2 NLRP3 TAGAP IL23R GPBAR1 NKX2-3 DENND1B CCNY CIBAR2 IRGM

Score 0.1 to 0.3 (2):
- HSPA1L (heat shock protein family A (Hsp70) member 1 like)
- PRKCQ (protein kinase C theta)
